Organism: Mus musculus
Source: miEAA, miRTarBase mature

microRNAs (1):
mmu-miR-15a-5p

microRNA set: Ccdc28a
